NuA4 histone acetyltransferase complex
Canis lupus familiaris, Gene Ontology annotations

A complex having histone acetylase activity on chromatin, as well as ATPase, DNA helicase and structural DNA binding activities. The complex is thought to be involved in double-strand DNA break repair. Subunits of the human complex include HTATIP/TIP60, TRRAP, RUVBL1, BUVBL2, beta-actin and BAF53/ACTL6A. In yeast, the complex has 13 subunits, including the catalytic subunit Esa1 (homologous to human Tip60).

Identifier: GO:0035267
Synonyms: TIP60 histone acetylase complex; TIP60 histone acetyltransferase complex
Parent terms: is a H4/H2A histone acetyltransferase complex
Aspect: cellular component
Evidence codes: IBA biological aspect of ancestor; IEA electronic annotation

Genes annotated directly (3):
- DMAP1 (DNA methyltransferase 1 associated protein 1): part of, IEA; IBA
- EP400 (E1A binding protein p400): part of, IEA; IBA
- EPC2 (enhancer of polycomb homolog 2): part of, IEA; IBA

Genes annotated directly: part of, IEA (10):
EPC1, MEAF6, MSL3, MORF4L1, RUVBL2, KAT5, MBTD1, VPS72, RUVBL1, TRRAP

Genes annotated directly: part of, IBA (5):
ACTL8, ACTG1, ACTBL2, ACTL6B, YEATS2

Genes annotated directly: part of, IBA; IEA (5):
- BRD8 (bromodomain containing 8)
- ING3 (inhibitor of growth family member 3)
- KAT8 (lysine acetyltransferase 8)
- MORF4L2 (mortality factor 4 like 2)
- MRGBP (MRG domain binding protein)
